Organism: Homo sapiens
Source: ChEA3 tissue library, other lower GI
Content: genes co-expressed with the factor in samples of this tissue

Co-expressed genes (300):
LPAR3 TTC23L SULT2B1 ANKRD66 CCDC33 STOML3 CIMAP3 CIBAR2 SPAG8 AC104532.2 CFAP161 CFAP95 HEY2 RSPH14 IGHV1-24 IGLV7-46 CFAP53 RIIAD1 ARMC3 ODAD2 SHISA8 CFAP52 DNAAF3 CIMIP1 AKAP14
CIMIP2C ZBBX TEKT1 RSPH1 CCDC60 CAPSL SLC26A4 IGKV2D-30 DNAI2 C1orf87 RP11-460N20.7 RNF8 HOATZ CFAP126 LRRC43 FAM216B CFAP299 RPL23AP43 DNAI7 SPMIP6 RP11-794P6.2 NEK11 DRC1 DLX6 AMY2A
EFCAB12 ENKUR FAM107A SNTN OFD1 LRRC23 MS4A8 ERICH5 FAM81B PLEKHB1 VWA3B TEKT2 CCDC78 TEKT4 SPA17 LRRC46 ANKFN1 CCDC187 TUBA4B CFAP107 MAPK15 DEUP1 DNAI3 LRRC71 CCDC146
MNS1 TP53AIP1 RP11-486A14.1 CFAP144 AC004381.6 MT-ND4L DMKN C9orf50 PIERCE1 CFAP206 MOGAT1 C11orf16 RP13-585F24.1 TMEM190 ACOX3 ANKUB1 TTC29 DNALI1 MAP3K19 PPP1R42 CEBPZOS ZMYND10 NWD1 MORN5 CLGN
HEY1 SPAG4 LRRC10B CCDC170 NKPD1 CFAP65 SRGAP3 DNAI1 C21orf58 DNAJB13 FANK1 LRRC37A5P RPS7P8 SCGB1A1 CDHR3 DYNLT2B CETN2 CFAP210 GKAP1 DYDC2 UBXN10 FLACC1 SRRM1 CCNO KRT8P28
KIF27 CALML4 GSTA3 DENND2C EFCAB10 DRC5 KBTBD12 MAGI1 SCNN1G DNAH10 CIMIP2B CTAGE11P CFAP96 RSPH4A SVIP STX19 MLF1 CFAP45 NEK5 PTMAP8 FRMPD2 RP13-266I11.1 GSTA9P RP11-467J12.4 SPEF1
ERICH3 SPAG6 DNAH2 DRC11 RPL23AP75 PAAF1 TP73 CLXN RP11-359P18.7 AADACP1 HMGN5 SPAG17 RP3-329A5.1 RP5-961K14.1 RSPH9 NEK8 AGGF1P9 GAPDHP57 DMAC1P1 CCDC17 YR211F11.2 TPPP3 CFAP276 OTP NAPSB
BCRP6 NPDC1 OR2A12 TXNDC16 RP11-152F13.13 PRM2 MSX1 KCNG1 TNNC1 RP3-454G6.2 ZNF600 ODAD4 PRR29 C11orf97 PNMT LIMCH1 WDR93 DYNLRB2 LTO1 PCDH7 CFAP43 CCDC81 TTLL10 LYRM7 MUC1
LRRIQ1 PLIN5 ODAPH RPL21P71 BCAP29 DLX5 MT3 PRKAG2 KYNUP2 TUBB8P7 DRC7 FHAD1 PRAME NRXN3 CRACDL RIBC1 CAPS TADA2A SYBU ZNF321P OGFOD1 PLCB4 CROCC2 PRRG4 KIF9
FGF9 MORN2 PPIL6 AGBL4 KRT5 IL5RA RP11-466G12.2 REXO1L1P KCNRG RP11-561N12.1 FBXO16 AK7 LRTOMT ZBED2 SIAH3 THEM4 VWA3A CNGA1 DARS1 POM121L4P RAB36 KCTD1 RPL36A-HNRNPH2 TSNAXIP1 DYNC1I1
DTHD1 CHRNB3 CTF2P FOLR1 SLC13A5 STOX1 GLTP MAS1 WFDC2 WDR38 NANOGP9 C7orf57 ANKRD37 RHPN1 PFN4 SPAG11A DCDC2B DNAH12 AC104131.1 SPDEF NPHP1 HMGN3 CNGA4 SLC47A2 RP11-578F21.6
SFTA2 WFDC3 FBXW9 ARHGAP8 PIH1D2 RXRG NME9 PTPN2 FOXA2 SLC25A33 SMIM22 RP11-57B24.1 FRMD4A DNAH11 HMGB3 SUSD4 PLA2G3 DACT2 DGLUCY BTBD16 CDHR4 TSTD1 FANCD2 FYB2 SLC26A5

Transcription factor: ZNF474 (zinc finger protein 474)
